# hsa-miR-1283

Organism: Homo sapiens
Source: DIANA-TarBase v9

Targets supported by HITS-CLIP (94):
- ADAM10 (ADAM metallopeptidase domain 10)
- AMFR (autocrine motility factor receptor)
- ANP32B (acidic nuclear phosphoprotein 32 family member B)
- API5 (apoptosis inhibitor 5)
- ARFGEF2 (ARF guanine nucleotide exchange factor 2)
- ARPP19 (cAMP regulated phosphoprotein 19)
- ATF1 (activating transcription factor 1)
- BIRC6 (baculoviral IAP repeat containing 6)
- BIVM-ERCC5 (BIVM-ERCC5 readthrough)
- CBX3 (chromobox 3)
- CCNB1 (cyclin B1)
- CCNT2 (cyclin T2)
- CCNY (cyclin Y)
- CDC42BPA (CDC42 binding protein kinase alpha)
- CNEP1R1 (CTD nuclear envelope phosphatase 1 regulatory subunit 1)
- COPS4 (COP9 signalosome subunit 4)
- CPE (carboxypeptidase E)
- CREB3L2 (cAMP responsive element binding protein 3 like 2)
- DDRGK1 (DDRGK domain containing 1)
- DDX3Y (DEAD-box helicase 3 Y-linked)
- DNAJA2 (DnaJ heat shock protein family (Hsp40) member A2)
- DNAJC6 (DnaJ heat shock protein family (Hsp40) member C6)
- DNER (delta/notch like EGF repeat containing)
- E2F3 (E2F transcription factor 3)
- EGR1 (early growth response 1)
- ENSG00000266086
- ENSG00000288698
- ENSG00000289720
- ERCC5 (ERCC excision repair 5, endonuclease)
- ERLIN2 (ER lipid raft associated 2)
- FANCD2 (FA complementation group D2)
- FTSJ3 (FtsJ RNA 2'-O-methyltransferase 3)
- GAD1 (glutamate decarboxylase 1)
- HNRNPA0 (heterogeneous nuclear ribonucleoprotein A0)
- HS6ST3 (heparan sulfate 6-O-sulfotransferase 3)
- HSP90AA1 (heat shock protein 90 alpha family class A member 1)
- HSPA12A (heat shock protein family A (Hsp70) member 12A)
- INSIG2 (insulin induced gene 2)
- ITCH (itchy E3 ubiquitin protein ligase)
- ITGA1 (integrin subunit alpha 1)
- ITM2B (integral membrane protein 2B)
- JAZF1 (JAZF zinc finger 1)
- KANK1 (KN motif and ankyrin repeat domains 1)
- KMT2C (lysine methyltransferase 2C)
- LARP1 (La ribonucleoprotein 1, translational regulator)
- LARS1 (leucyl-tRNA synthetase 1)
- LCLAT1 (lysocardiolipin acyltransferase 1)
- LRRC59 (leucine rich repeat containing 59)
- LRRC8D (leucine rich repeat containing 8 VRAC subunit D)
- MAGT1 (magnesium transporter 1)
- MINK1 (misshapen like kinase 1)
- MTCL2 (microtubule crosslinking factor 2)
- NAPA (NSF attachment protein alpha)
- NCKAP1 (NCK associated protein 1)
- NLN (neurolysin)
- PAQR7 (progestin and adipoQ receptor family member 7)
- PEG10 (paternally expressed 10)
- PIK3C2B (phosphatidylinositol-4-phosphate 3-kinase catalytic subunit type 2 beta)
- PIK3C3 (phosphatidylinositol 3-kinase catalytic subunit type 3)
- PLS3 (plastin 3)
- PPP6C (protein phosphatase 6 catalytic subunit)
- PRKDC (protein kinase, DNA-activated, catalytic subunit)
- PRPF8 (pre-mRNA processing factor 8)
- PSME4 (proteasome activator subunit 4)
- RABGAP1 (RAB GTPase activating protein 1)
- RBM12 (RNA binding motif protein 12)
- RBM14 (RNA binding motif protein 14)
- RCOR1 (REST corepressor 1)
- RFFL (ring finger and FYVE like domain containing E3 ubiquitin protein ligase)
- RMND5A (required for meiotic nuclear division 5 homolog A)
- RNGTT (RNA guanylyltransferase and 5'-phosphatase)
- RPS3 (ribosomal protein S3)
- SAV1 (salvador family WW domain containing protein 1)
- SELENOF (selenoprotein F)
- SH3GLB1 (SH3 domain containing GRB2 like, endophilin B1)
- SLC25A3 (solute carrier family 25 member 3)
- SLC5A3 (solute carrier family 5 member 3)
- SMC3 (structural maintenance of chromosomes 3)
- SMOC1 (SPARC related modular calcium binding 1)
- SRPRA (SRP receptor subunit alpha)
- SRSF1 (serine and arginine rich splicing factor 1)
- SSTR2 (somatostatin receptor 2)
- STAT3 (signal transducer and activator of transcription 3)
- SYBU (syntabulin)
- TGFBR1 (transforming growth factor beta receptor 1)
- TMEM47 (transmembrane protein 47)
- TMEM59 (transmembrane protein 59)
- TRIP12 (thyroid hormone receptor interactor 12)
- TRRAP (transformation/transcription domain associated protein)
- TUBA1B (tubulin alpha 1b)
- USP13 (ubiquitin specific peptidase 13)
- WFS1 (wolframin ER transmembrane glycoprotein)
- XPO4 (exportin 4)
- XPOT (exportin for tRNA)

Targets supported by HITS-CLIP, PAR-CLIP (2):
- HIF1A (hypoxia inducible factor 1 subunit alpha)
- PUM1 (pumilio RNA binding family member 1)

Targets supported by PAR-CLIP (58):
FMR1 EGFR DYNC1LI1 EBF2 BCL11A SYNPO RBBP7 MBNL1 SAMM50 MFHAS1 MAP1B DTD2 NOL4 SLC25A36 POLR1E PEA15 STARD4 RBPJ ASXL2 NIPBL CUX1 EIF3K TET1 AL590132.1 PRP4K
WWTR1 NEBL ATG14 ZFC3H1 CNOT4 M6PR SECISBP2L GLO1 TACC2 MAP4 FNDC3A DLGAP1 SMARCD2 NR2C2 PUM2 ATG4C DIAPH1 MSH6 NAPB UBE2Z G3BP1 ULK2 PLK1 SOD2 NDUFA10
MYLK DUSP22 TOP2A SEC24A SALL3 SUGT1 PTPRK BRD4
